# Exc L5 RORB MED8, allen brain

Organism: Homo sapiens
Source: Human Reference Atlas ASCT+B tables
Organ: allen brain
References: Bakken, Trygve E et al. 2021. “Comparative Cellular Analysis of Motor Cortex in Human, Marmoset and Mouse.” Nature 598 (7879): 111–19. https://doi.org/10.1038/s41586-021-03465-8.; https://doi.org/10.1038/s41586-021-03465-8

Gene markers (3):
- COL22A1 (collagen type XXII alpha 1 chain)
- LOC401134
- NPFFR2 (neuropeptide FF receptor 2)

Located in: Primary motor cortex
